Hydrocortisone
Homo sapiens, Enrichr library PhenGenI Association 2021

Set type: genes mapped to variants associated with a trait
Resource: https://www.ncbi.nlm.nih.gov/gap/phegeni

Genes (109):
- ALLC (allantoicase)
- AMPD3 (adenosine monophosphate deaminase 3)
- AMPH (amphiphysin)
- ANGPT4 (angiopoietin 4)
- APOB (apolipoprotein B)
- ATP5MC2P2 (ATP5MC2 pseudogene 2)
- ATP6V1G1P7 (ATPase H+ transporting V1 subunit G1 pseudogene 7)
- CACYBPP2 (calcyclin binding protein pseudogene 2)
- CAND1.11 (uncharacterized LOC100130460)
- CCDC34P1 (coiled-coil domain containing 34 pseudogene 1)
- CEP295NL (CEP295 N-terminal like)
- CHCHD4P2 (coiled-coil-helix-coiled-coil-helix domain containing 4 pseudogene 2)
- CLN6 (CLN6 transmembrane ER protein)
- CLSTN2 (calsyntenin 2)
- EIF4A1P7 (eukaryotic translation initiation factor 4A1 pseudogene 7)
- EXT1 (exostosin glycosyltransferase 1)
- FAM32EP (family with sequence similarity 32 member E, pseudogene)
- FGD4 (FYVE, RhoGEF and PH domain containing 4)
- FHIT (fragile histidine triad diadenosine triphosphatase)
- FLJ41941
- FLT1 (fms related receptor tyrosine kinase 1)
- GDA (guanine deaminase)
- HMGB1P29 (high mobility group box 1 pseudogene 29)
- HNRNPA1P70 (heterogeneous nuclear ribonucleoprotein A1 pseudogene 70)
- HNRNPA3P4 (heterogeneous nuclear ribonucleoprotein A3 pseudogene 4)
- HSPA8P12 (heat shock protein family A (Hsp70) member 8 pseudogene 12)
- HYAL4 (hyaluronidase 4)
- IGLC7 (immunoglobulin lambda constant 7)
- IL1RAP (interleukin 1 receptor accessory protein)
- INTU (inturned planar cell polarity protein)
- KCNAB1 (potassium voltage-gated channel subfamily A regulatory beta subunit 1)
- KCNMA1 (potassium calcium-activated channel subfamily M alpha 1)
- KCNQ1 (potassium voltage-gated channel subfamily Q member 1)
- KIF11 (kinesin family member 11)
- KRT18P50 (keratin 18 pseudogene 50)
- KRT81 (keratin 81)
- KRT86 (keratin 86)
- KRT8P20 (keratin 8 pseudogene 20)
- LDAH (lipid droplet associated hydrolase)
- LHFPL6 (LHFPL tetraspan subfamily member 6)
- LINC00210 (long independently transcribed non-coding RNA 210)
- LINC00547 (long independently transcribed non-coding RNA 547)
- LINC00701 (long independently transcribed non-coding RNA 701)
- LINC00939 (long independently transcribed non-coding RNA 939)
- LINC01060 (long independently transcribed non-coding RNA 1060)
- LINC03041 (long independently transcribed non-coding RNA 3041)
- LOC101926974 (uncharacterized LOC101926974)
- LOC440600
- MACROD2 (mono-ADP ribosylhydrolase 2)
- MANEA (mannosidase endo-alpha)
- MAP3K7 (mitogen-activated protein kinase kinase kinase 7)
- MIR3659 (microRNA 3659)
- MIR4643 (microRNA 4643)
- MIR548AE1 (microRNA 548ae-1)
- MIR629 (microRNA 629)
- MTND5P13 (MT-ND5 pseudogene 13)
- MYO3A (myosin IIIA)
- NPIPA7 (nuclear pore complex interacting protein family member A7)
- NPVF (neuropeptide VF precursor)
- OR8A1 (olfactory receptor family 8 subfamily A member 1)
- OR8B12 (olfactory receptor family 8 subfamily B member 12)
- PEX26 (peroxisomal biogenesis factor 26)
- PFKP (phosphofructokinase, platelet)
- PGR (progesterone receptor)
- PRDM16 (PR/SET domain 16)
- PRDM16-DT (PRDM16 divergent transcript)
- PRKAR1A (protein kinase cAMP-dependent type I regulatory subunit alpha)
- PRKCB (protein kinase C beta)
- PTPRT (protein tyrosine phosphatase receptor type T)
- RBM48P1 (RNA binding motif protein 48 pseudogene 1)
- RBMXP1 (RBMX pseudogene 1)
- RGS3 (regulator of G protein signaling 3)
- RNA5SP109 (RNA, 5S ribosomal pseudogene 109)
- RNA5SP121 (RNA, 5S ribosomal pseudogene 121)
- RNA5SP489 (RNA, 5S ribosomal pseudogene 489)
- RNU6-14P (RNA, U6 small nuclear 14, pseudogene)
- RNU7-65P (RNA, U7 small nuclear 65 pseudogene)
- RPL18P1 (ribosomal protein L18 pseudogene 1)
- RPL36AP23 (ribosomal protein L36a pseudogene 23)
- RPL36P14 (ribosomal protein L36 pseudogene 14)
- RPL39P28 (ribosomal protein L39 pseudogene 28)
- RPL7P61 (ribosomal protein L7 pseudogene 61)
- RPS12P24 (ribosomal protein S12 pseudogene 24)
- RSPH14 (radial spoke head 14 homolog)
- RUSC2 (RUN and SH3 domain containing 2)
- SLC10A2 (solute carrier family 10 member 2)
- SLC19A3 (solute carrier family 19 member 3)
- SNAP25 (synaptosome associated protein 25)
- STARD9 (StAR related lipid transfer domain containing 9)
- TCFL5 (transcription factor like 5)
- TECRL (trans-2,3-enoyl-CoA reductase like)
- THSD7A (thrombospondin type 1 domain containing 7A)
- TIMP2 (TIMP metallopeptidase inhibitor 2)
- TMEM135 (transmembrane protein 135)
- TRPC6 (transient receptor potential cation channel subfamily C member 6)
- TSHZ3 (teashirt zinc finger homeobox 3)
- TSPAN18 (tetraspanin 18)
- TUBB6P1 (tubulin beta 6 class V pseudogene 1)
- UACA (uveal autoantigen with coiled-coil domains and ankyrin repeats)
- UBA52P1 (ubiquitin A-52 residue ribosomal protein fusion product 1 pseudogene 1)
- UBBP2 (ubiquitin B pseudogene 2)
- VN2R20P (vomeronasal 2 receptor 20, pseudogene)
- XYLT1 (xylosyltransferase 1)
- ZNF385D (zinc finger protein 385D)
- ZNF536 (zinc finger protein 536)
- ZNF608 (zinc finger protein 608)
- ZNF618 (zinc finger protein 618)
- ZNF655 (zinc finger protein 655)
- ZNF664-FAM101A
